# respiratory growth: decreased (glycerol)

Organism: Saccharomyces cerevisiae S288C
Source: Saccharomyces Genome Database phenotype annotations

Genes whose perturbation gives this phenotype (136):
- AIM24 (Aim24p): null, classical genetics, nonfermentable carbon source PMID:24714493
- ALG3 (dolichyl-P-Man:Man(5)GlcNAc(2)-PP-dolichol alpha-1,3-mannosyltransferase): null, systematic mutation set PMID:23198688
- ARD1 (peptide alpha-N-acetyltransferase complex A subunit ARD1): null, classical genetics, nonfermentable carbon source | elevated temperature (37°C) PMID:10545125
- ATG9 (autophagy protein ATG9): null, homozygous diploid, systematic mutation set PMID:15509654
- ATP19 (F1F0 ATP synthase subunit k): null, classical genetics PMID:9857174
- ATP20 (F1F0 ATP synthase subunit g): null, classical genetics PMID:9857174
- ATP25 (Atp25p): null, systematic mutation set PMID:23198688
- BCY1 (cAMP-dependent protein kinase regulatory subunit BCY1): unspecified, heterozygous diploid, nonfermentable carbon source PMID:16597929
- BUB3 (Bub3p): null, homozygous diploid, systematic mutation set PMID:15509654
- CCM1 (Ccm1p): null, homozygous diploid, systematic mutation set PMID:15509654
- CDC25 (Ras family guanine nucleotide exchange factor CDC25): conditional, classical genetics, nonfermentable carbon source | permissive temperature (26°C), similar results with ethanol PMID:2157625; conditional, classical genetics, nonfermentable carbon source | semi-permissive temperature (, slight decrease relative to wt; similar results obtained with ethanol PMID:2157625
- CMC1 (Cmc1p): null, systematic mutation set PMID:23198688
- COA4 (Coa4p): null, systematic mutation set PMID:23198688
- COA6 (Coa6p): null, classical genetics, nonfermentable carbon source, respiratory growth is severely decreased at all temperatures, but is not absent PMID:22984289
- COG7 (Golgi transport complex subunit COG7): null, homozygous diploid, systematic mutation set PMID:15509654
- COI1 (Coi1p): null, classical genetics, nonfermentable carbon source | reduced temperature (15°C), severe growth defect, especially at reduced temperatures of 15 and 24 degrees C PMID:28794267
- COQ10 (ubiquinone-binding protein COQ10): null, classical genetics, nonfermentable carbon source PMID:23270816
- COQ2 (4-hydroxybenzoate octaprenyltransferase): reduction of function, classical genetics PMID:17374725
- COQ3 (hexaprenyldihydroxybenzoate methyltransferase): null, classical genetics, nonfermentable carbon source PMID:23270816; null, systematic mutation set PMID:23198688
- COR1 (ubiquinol--cytochrome-c reductase subunit COR1): null, classical genetics, nonfermentable carbon source PMID:23270816
- CYM1 (pitrilysin family metalloprotease): null, classical genetics, elevated temperature (37°C) PMID:21621546
- CYR1 (adenylate cyclase): conditional, classical genetics, nonfermentable carbon source | semi-permissive temperature (, slight decrease PMID:2157625; conditional, classical genetics, nonfermentable carbon source | permissive temperature (26°C) PMID:2157625
- CYS4 (cystathionine beta-synthase CYS4): null, systematic mutation set PMID:23198688
- DHH1 (DExD/H-box ATP-dependent RNA helicase DHH1): null, homozygous diploid, systematic mutation set PMID:15509654
- DMO1 (Dmo1p): null, systematic mutation set PMID:23198688
- DNM1 (dynamin-related GTPase DNM1): dominant negative, classical genetics, nonfermentable carbon source, growth is reduced similar to that of the null mutant PMID:27328748; null, classical genetics, nonfermentable carbon source, growth is reduced relative to the wt control PMID:27328748; reduction of function, classical genetics, nonfermentable carbon source, growth is intermediate between that of the null mutant and the wt control PMID:27328748
- ERG24 (delta(14)-sterol reductase): null, homozygous diploid, systematic mutation set PMID:15509654
- ERG29 (Erg29p): conditional, classical genetics, nonfermentable carbon source | elevated temperature (37°C), respiratory growth impaired at both 25 deg C and 37 deg C PMID:23892078
- FMP32 (Fmp32p): null, classical genetics, nonfermentable carbon source | elevated temperature (36°C), respiratory growth is nearly normal at 28 deg C but is reduced at 36 deg C PMID:25565209
- FMT1 (methionyl-tRNA formyltransferase): null, classical genetics, nonfermentable carbon source; minimal glycerol medium | perm, null has a much less severe phenotype in the S288C background PMID:12549912
- FUN14 (Fun14p): null, classical genetics, nonfermentable carbon source, moderate growth defect PMID:27226123
- GAL11 (Gal11p): null, systematic mutation set PMID:23198688
- GCN5 (histone acetyltransferase GCN5): null, homozygous diploid, systematic mutation set PMID:15509654
- GEM1 (ERMES complex Ca(2+)-binding regulatory GTPase GEM1): null, classical genetics, minimal glycerol medium, respiratory defect is exacerbated at 37 deg C PMID:15479738
- GET1 (GET complex subunit GET1): null, classical genetics PMID:24821790
- GET2 (GET complex subunit GET2): null, classical genetics PMID:24821790
- GET3 (guanine nucleotide exchange factor GET3): null, classical genetics PMID:24821790
- GSH1 (glutamate--cysteine ligase): null, systematic mutation set PMID:23198688
- GUT2 (glycerol-3-phosphate dehydrogenase): null, systematic mutation set PMID:23198688
- HEH2 (Heh2p): null, systematic mutation set PMID:23198688
- HEM25 (Hem25p): null, classical genetics, nonfermentable carbon source PMID:19412178
- HFI1 (Hfi1p): null, systematic mutation set PMID:23198688
- HTD2 (hydroxyacyl-thioester dehydratase HTD2): null, systematic mutation set PMID:23198688
- HTL1 (Htl1p): null, systematic mutation set PMID:23198688
- IMG1 (mitochondrial 54S ribosomal protein bL19m IMG1): null, homozygous diploid, systematic mutation set PMID:15509654
- INA17 (Ina17p): null, classical genetics, nonfermentable carbon source, growth defect exacerbated at elevated (37 deg C) temperatures PMID:24942160
- INA22 (Ina22p): null, classical genetics, nonfermentable carbon source, growth defect exacerbated at reduced (24 deg C) and elevated (37 deg C) temperatures PMID:24942160
- INO4 (Ino4p): null, homozygous diploid, systematic mutation set PMID:15509654
- KGD1 (alpha-ketoglutarate dehydrogenase KGD1): null, systematic mutation set PMID:23198688
- KGD2 (dihydrolipoyl transsuccinylase): null, systematic mutation set PMID:23198688
- LIP2 (lipoyl(octanoyl) transferase LIP2): null, classical genetics, growth not restored after lipoic acid supplementation PMID:28757203
- LTE1 (mitotic regulator LTE1): null, homozygous diploid, systematic mutation set PMID:15509654
- MBA1 (Mba1p): null, classical genetics, nonfermentable carbon source, mild growth defect; respiratory deficient in combination with a dpi29 null PMID:30091672
- MDM20 (Mdm20p): null, classical genetics, nonfermentable carbon source | permissive temperature (30°C), similar results with ethanol PMID:12783868
- MDM32 (Mdm32p): reduction of function, classical genetics, oxidative phosphorylation impaired PMID:25144783
- MIC10 (Mic10p): null, classical genetics, nonfermentable carbon source PMID:21944719; null, classical genetics, nonfermentable carbon source PMID:21987634
- MIC60 (Mic60p): null, classical genetics, nonfermentable carbon source PMID:21987634; reduction of function, classical genetics, nonfermentable carbon source PMID:22575891
- MIM2 (Mim2p): null, classical genetics, nonfermentable carbon source, severely reduced growth at all tested temperatures PMID:22467864
- MON2 (Mon2p): null, homozygous diploid, systematic mutation set PMID:15509654
- MRPL36 (mitochondrial 54S ribosomal protein bL31m MRPL36): reduction of function, classical genetics, nonfermentable carbon source PMID:19339279
- MRPL8 (mitochondrial 54S ribosomal protein bL17m MRPL8): null, systematic mutation set PMID:23198688
- MRS3 (Fe(2+) transporter): overexpression, classical genetics, elevated temperature (36°C), respiratory growth is normal at 28 deg C PMID:1703236
- MRS4 (Fe(2+) transporter): overexpression, classical genetics, elevated temperature (36°C), respiratory growth is normal at 28 deg C PMID:1703236
- MRX14 (mitochondrial 54S ribosomal protein bL34m MRX14): conditional, classical genetics, nonfermentable carbon source | elevated temperature (37°C) PMID:29160602
- MSC7 (meiotic recombination directing protein): null, systematic mutation set PMID:23198688
- MSS18 (Mss18p): null, classical genetics PMID:20064926
- MSS2 (Mss2p): null, systematic mutation set PMID:23198688
- MTF2 (Mtf2p): conditional, classical genetics, elevated temperature (36°C) PMID:2124681
- MTG1 (putative GTPase MTG1): null, systematic mutation set PMID:23198688
- MTM1 (Mtm1p): null, homozygous diploid, systematic mutation set PMID:15509654
- MYG1 (Myg1p): null, classical genetics, nonfermentable carbon source PMID:31081026
- MZM1 (Mzm1p): conditional, classical genetics, nonfermentable carbon source | elevated temperature (37°C) PMID:24014394
- NAT1 (peptide alpha-N-acetyltransferase complex A subunit NAT1): null, classical genetics, nonfermentable carbon source | elevated temperature (37°C) PMID:10545125
- NAT3 (peptide alpha-N-acetyltransferase complex B subunit NAT3): null, classical genetics, nonfermentable carbon source | permissive temperature (30°C) PMID:10545125; null, classical genetics, nonfermentable carbon source | permissive temperature (30°C), similar results with ethanol PMID:12783868
- NDI1 (NADH-ubiquinone reductase (H(+)-translocating) NDI1): null, systematic mutation set PMID:23198688
- NFU1 (Nfu1p): null, systematic mutation set PMID:23198688
- NPL4 (nuclear protein localization protein 4): conditional, classical genetics, nonfermentable carbon source | permissive temperature (30°C) PMID:21070972
- PAF1 (Paf1p): null, homozygous diploid, systematic mutation set PMID:15509654
- PEP7 (phosphatidylinositol-3-phosphate binding protein): null, homozygous diploid, systematic mutation set PMID:15509654
- PET117 (Pet117p): null, systematic mutation set PMID:23198688
- PMR1 (Ca(2+)/Mn(2+)-transporting P-type ATPase PMR1): null, homozygous diploid, systematic mutation set PMID:15509654
- POR1 (porin POR1): null, classical genetics, nonfermentable carbon source, strong growth defect at 28 deg C; grow is absent at 37 deg C PMID:25171321
- PRS3 (ribose phosphate diphosphokinase subunit PRS3): null, homozygous diploid, systematic mutation set PMID:15509654
- PSD1 (phosphatidylserine decarboxylase 1): null, classical genetics, nonfermentable carbon source PMID:23045528
- PYP1 (putative phosphoric monoester hydrolase): null, classical genetics, non-fermentable carbon source, poor growth PMID:30240188
- QCR2 (ubiquinol--cytochrome-c reductase subunit 2): null, classical genetics, nonfermentable carbon source PMID:3028797
- RAS2 (Ras family GTPase RAS2): null, classical genetics, nonfermentable carbon source PMID:2157625
- RCF1 (respiratory supercomplex assembly factor RCF1): null, classical genetics, nonfermentable carbon source, defect is exacerbated under hypoxic conditions PMID:22342701
- RDR1 (Rdr1p): null, systematic mutation set PMID:23198688
- RGI1 (Rgi1p): null, classical genetics, nonfermentable carbon source, similar results seen on 2% ethanol PMID:20567505
- RGI2 (Rgi2p): null, classical genetics, nonfermentable carbon source, similar results seen on 2% ethanol PMID:20567505
- RIP1 (ubiquinol--cytochrome-c reductase catalytic subunit RIP1): reduction of function, classical genetics, nonfermentable carbon source PMID:26504246
- RPB9 (DNA-directed RNA polymerase II core subunit RPB9): null, systematic mutation set PMID:23198688
- RPE1 (ribulose-phosphate 3-epimerase RPE1): null, systematic mutation set PMID:23198688
- RPS11A (40S ribosomal protein uS17 RPS11A): null, systematic mutation set PMID:23198688
- RRD1 (peptidylprolyl isomerase RRD1): null, systematic mutation set PMID:23198688
- RSC2 (Rsc2p): null, classical genetics, nonfermentable carbon source PMID:31350340
- RSF1 (Rsf1p): null, classical genetics PMID:12734673
- RSM7 (mitochondrial 37S ribosomal protein uS7m RSM7): null, systematic mutation set PMID:23198688
- RTC1 (Rtc1p): null, homozygous diploid, systematic mutation set PMID:15509654
- RTF1 (RNA polymerase-associated protein): null, homozygous diploid, systematic mutation set PMID:15509654
- SCH9 (serine/threonine protein kinase SCH9): null, classical genetics, nonfermentable carbon source, similar results seen for acetate and seen in S288C PMID:18759743
- SEN1 (DNA/RNA helicase SEN1): unspecified, classical genetics, nonfermentable carbon source PMID:27718307
- SGF73 (deubiquitination module subunit SGF73): null, systematic mutation set PMID:23198688
- SIN3 (transcriptional regulator SIN3): null, systematic mutation set PMID:23198688
- SLM3 (tRNA-5-taurinomethyluridine 2-sulfurtransferase): null, classical genetics PMID:15509579
- SLM5 (asparagine--tRNA ligase SLM5): null, systematic mutation set PMID:23198688
- SLT2 (mitogen-activated serine/threonine-protein kinase SLT2): null, systematic mutation set PMID:23198688
- SSH1 (Ssh1p): null, systematic mutation set PMID:23198688
- SWI3 (Swi3p): null, systematic mutation set PMID:23198688
- SYM1 (ethanol metabolism protein): null, classical genetics, nonfermentable carbon source | elevated temperature (37°C) PMID:20042463
- TIM11 (F1F0 ATP synthase subunit e): null, classical genetics PMID:9857174
- TIM17 (protein transporter TIM17): reduction of function, classical genetics PMID:27502485
- TOG1 (Tog1p): null, classical genetics, nonfermentable carbon source PMID:24998441
- TUF1 (translation elongation factor Tu): reduction of function, classical genetics, nonfermentable carbon source, similar phenotype observed with ethanol as a carbon source PMID:17160893
- UBC8 (E2 ubiquitin-conjugating protein UBC8): null, homozygous diploid, systematic mutation set PMID:15509654
- VCX1 (Vcx1p): null, systematic mutation set PMID:23198688
- VID30 (glucose-induced degradation complex subunit VID30): null, homozygous diploid, systematic mutation set PMID:15509654
- VMA13 (H(+)-transporting V1 sector ATPase subunit H): null, systematic mutation set PMID:23198688
- VMA4 (H(+)-transporting V1 sector ATPase subunit E): null, systematic mutation set PMID:23198688
- VMA5 (H(+)-transporting V1 sector ATPase subunit C): null, systematic mutation set PMID:23198688
- VMS1 (Vms1p): null, classical genetics, nonfermentable carbon source, respiratory growth is wild-type in fresh cultures but declines in stationary-phase cells and under o PMID:21070972
- VPS25 (ESCRT-II subunit protein VPS25): null, homozygous diploid, systematic mutation set PMID:15509654
- VPS30 (beclin 1): null, homozygous diploid, systematic mutation set PMID:15509654
- VPS35 (retromer subunit VPS35): null, classical genetics PMID:24740878
- VPS36 (ESCRT-II subunit protein VPS36): null, homozygous diploid, systematic mutation set PMID:15509654
- VPS54 (Vps54p): null, homozygous diploid, systematic mutation set PMID:15509654
- YBL036C (pyridoxal phosphate homeostasis protein): null, classical genetics, nonfermentable carbon source PMID:30668673
- YCL001W-A (uncharacterized protein): null, systematic mutation set PMID:23198688
- YDL114W (short-chain dehydrogenase/reductase): null, systematic mutation set PMID:23198688
- YDR010C (uncharacterized protein): null, systematic mutation set PMID:23198688
- YJL120W: null, systematic mutation set PMID:23198688
- YNL296W: null, homozygous diploid, systematic mutation set PMID:15509654
- YOR200W: null, systematic mutation set PMID:23198688
- YPT6 (Rab family GTPase YPT6): null, homozygous diploid, systematic mutation set PMID:15509654
- ZNF1 (DNA-binding domain containing protein): null, classical genetics, nonfermentable carbon source PMID:25673751

Parent terms: is a respiratory growth: decreased
